microRNA set: GUGGCAA
Species: Homo sapiens
Database: miEAA, miRBase Seed family mature

microRNAs (1):
hsa-miR-3688-5p
